# PRMT3 (protein arginine methyltransferase 3)

Organism: Homo sapiens
Source: ChEA3 tissue library, urinary
Content: genes co-expressed with the factor in samples of this tissue

Co-expressed genes (300):
WDR3, NUP205, ABCE1, DIS3, TARS1, INTS7, BORA, PPAT, INTS13, ZW10, PUS7, NOL11, PARPBP, MCMBP, ALKBH8, TAF4B, DDX21, POLR1B, RPAP3, PRIM1, CSE1L, ZUP1, HEATR1, XPOT, PDCD2,
TTK, MRPL3, EPRS1, IARS1, ALG6, NCBP1, DDX20, GART, PCGF6, NDC1, POLA1, RFC5, TXLNG, GNL2, NOC3L, GEMIN5, CTPS1, ANAPC1, LIN9, TOPBP1, PPA1, VRK1, DEPDC1, NUP133, HBS1L,
HAUS6, WDR75, MTHFD2, CCT8, LARS1, NUP88, ZBTB33, DCLRE1A, IPO7, POLE2, CUL1, WDR43, SRPK1, C1QBP, NKRF, DESI2, RPRD1A, RRM1, DNA2, PDSS1, XPO5, NUP160, CCT4, IPO11, DBF4,
TSR1, WDHD1, ORC1, PPP1CC, ZBTB24, MCM4, AGK, CDCA7, TFAM, BTBD1, LRRC40, DCUN1D5, DDIAS, POLR3B, SERBP1, ORC5, CKAP5, EXO1, RFC3, EXOC2, BLM, TAF2, CKAP2, ZWILCH, LRR1,
PAICS, IQCB1, SNRNP40, NCAPG, ELP1, BUB3, FARSB, RCC1, POLR2B, WDR36, CDC7, TAF5, RAD54B, EFTUD2, UTP18, DTL, ETF1, SAAL1, DARS2, FANCI, DHX9, TCP1, SLC6A15, RAN, RRP1B,
OLA1, RNGTT, PREP, LOC102724560, MZT1, IDE, CARNMT1, NAE1, DSCC1, NAT10, GLO1, RNF138, CSTF2, DLAT, CCNA2, CDC6, RINT1, HSF2, TBC1D31, BUB1B, NPM1, NCAPG2, ZNF280C, NCAPD3, TGDS,
GTF3C3, STK26, CENPQ, MCM6, AGTPBP1, SASS6, BRIX1, ERCC6L, DCTN4, HMMR, MCM3, KIF11, ZNF887P, SCML2, MTREX, PSMD12, BUB1, MAD2L1, YARS1, YARS2, TMX1, LTV1, CDC45, MASTL, MAP3K7,
GMPS, TRIM37, ARMCX5, SUPT16H, CCT3, INTS8, FIGNL1, CDC25A, ALG8, KATNA1, CIP2A, SYNCRIP, UTP15, CLNS1A, FANCB, SNRNP48, CCT7, MTMR1, FANCM, GPR180, VTA1, CDK1, SPRTN, CDC25C, PLK4,
AC004381.6, NOLC1, PRPF40A, ABCB10, NUP54, TFB1M, XRCC5, RBM27, ATP11C, CENPI, REPS1, CCNB1, AMMECR1, ABCF2, RAET1K, VPS33A, PARP1, TDP1, MSH2, IMPDH2, ASNSD1, CPOX, UTP14A, CEP85, PPIL1,
TIPIN, RAD51AP1, SLC16A1, USP39, DLGAP5, CDC23, TTF2, UTP20, CCDC43, MCM10, NUP93, NAA15, UCHL5, NVL, CCT5, LBR, PIBF1, CHAC2, TRUB1, EIF2S1, COPS3, RBBP7, RUMY4, SF3A3, HEATR6,
WDCP, PRC1, EIF3B, PHF6, MAK16, C8orf88, NUP98, NSUN2, DIMT1, LHX8, CENPH, USP1, LRPPRC, MARS1, PHKA1, ZNF398, RIOK1, TTC27, ASNS, NOP14, RARS1, FAF1, RPL4, IPO5, RFC4,
RPF2, RP11-423H2.1, XRCC6, CAPRIN1, FEN1, EME1, NCAPH, CCT6A, SFXN1, AAGAB, SEC23IP, GSPT1, KPNA2, MTHFD1, KPNA3, OPA1, OCRL, ELOVL4, SLC35G1, DKC1, DNM1L, OTUD6B, MCM2, UBE3C, KNSTRN
